# ZNF781 (zinc finger protein 781 (pseudogene))

Organism: Homo sapiens
Source: ChEA3 tissue library, pancreas
Content: genes co-expressed with the factor in samples of this tissue

Co-expressed genes (300):
HDHD2, CD200, MICU3, SEC62, HEPACAM2, RAB9B, GAS2, TMEM196, GAD2, APH1B, AKAIN1, CYYR1, ELMO1, VPS37A, TRIQK, SGCB, HADH, LYRM2, FBXO8, RGS9, NAP1L5, RCBTB2, AF186192.5, PLCXD3, GNG2,
SLC30A8, PPP3CB, TSPAN7, LINGO2, SMIM30, WI2-1896O14.1, EPHX2, KCNMB2, ARHGEF3, SH3GL2, TSPAN12, SCGN, IGIP, BMP5, CALM1, MEGF9, PREPL, SLC25A53, PABIR1, ETNK1, ARFIP1, MGAT4A, DNAJC6, ZCCHC18, CREBL2,
SCG3, ITFG1, FAAH2, EDARADD, RRAGA, NOL4, SCG2, ZNF204P, SEC11C, AP5M1, HCFC2, RAB29, ELAVL4, ZHX1, RABL3, TMOD2, CYP39A1, APOBEC2, TCTA, GSTA4, ZDHHC2, ERO1B, RP11-554D14.4, LRRTM3, RNF180,
ARMCX3, ALDH9A1, CPNE4, DIRAS2, UBXN4, SCP2, CCDC110, PAK3, TSPAN2, TUSC3, SLC16A12, EFR3A, ARMH4, ATP6V1D, OTULINL, SLC17A6, SACM1L, HMGCLL1, TMED6, SLC4A8, PABPC1P4, METTL14, SNAP91, NAA20, C14orf132,
OCIAD1, LAMTOR3, IGSF11, CHN1, SLC16A9, TRPM3, NRCAM, VWA5A, RCAN3, KIF3A, MAGEE2, RP11-554D14.2, SNRPN, ERLEC1, GALNT8, ST8SIA3, DPH3, KBTBD7, NBEA, DACH1, SLC27A6, NSF, MAFB, SLC4A10, G6PC2,
ENPP2, CPNE3, CNRIP1, TAGLN3, MMUT, CREB1, CPE, GRK3, FOXO1, ELOVL4, ZDHHC21, RAB3C, RP5-1028K7.3, GRIA2, KLHL2, ARL6, GLRA3, ARL14EP, CPO, STMN2, KIFAP3, LMBRD1, GNG4, ARB2A, CERT1,
ENTPD3, RLN1, MAP9, VPS41, NAP1L2, NUCB2, VAMP4, TDP2, NUDT9, RASGRF1, KLHDC8A, ANKRD46, SCOC, DNAJC18, TMX4, LIG4, TSPYL5, SV2A, KRT40, KBTBD3, GABRG2, TM4SF4, HTR1F, PARM1, SELENOF,
CERKL, ZNF132, CEP15, GRSF1, SERPINI1, SLC38A4, PDGFRL, DNAJC12, EPB41L3, MAP6, QPCT, ATP8A1, SUSD4, PAM, RTL5, KRT222, TMCC3, CYP2U1, ARL1, NDUFA5, UNC79, TMEM263, MEIS2, ERICH5, PDE8B,
IFT46, CASR, RNF146, SYNJ2BP, GPR148, KIF5C, ETFDH, ARL15, RORB, DACH2, ATP6V1B2, MAGEH1, AMACR, GPR27, ACVR1C, PPP1R14C, TCEAL2, FAR2P2, PCSK1, LMBRD2, SYT13, CHGB, FRRS1L, GLP1R, AHCYL1,
GOPC, KCNMA1, DHFR2, GCG, FUCA1, SELENOK, SNX10, GABARAP, KCNJ8, BEX4, BRK1, ELAPOR1, PYROXD1, KCNK16, ZNF501, JAKMIP2, BEX1, KBTBD6, GABRB3, GPR119, KLHL8, JAZF1, HS6ST3, KRCC1, UQCRB,
QDPR, RAB3GAP2, NDFIP1, SSR1, PDCL, ANKRD34C, PCSK2, ATP6AP2, CAPN13, NEUROD1, SNAP25, SRBD1, XBP1, PAPSS2, GCNT4, ACTR10, INA, GLT8D1, MTMR7, FNDC3A, JAKMIP1, PPP1R21, PARVB, SCG5, AKAP11,
ASB8, PTGDR2, MGST2, RASGRP1, HOOK1, RTN1, TTC8, ZNF559, SCPEP1, TPD52, ANXA6, CPQ, NAP1L3, MAN1C1, CLCN3, NLGN1, B3GALT2, LACC1, SYBU, FUNDC2, BEX5, ARMCX2, EMC2, PLPBP, SYT4
